Organism: Homo sapiens
Source: Enrichr library DepMap WG CRISPR Screens Sanger CellLines 2019
Set type: genes whose CRISPR knockout reduces the fitness of a cancer cell line
Resource: https://depmap.org/

Genes (332):
C12orf75, MCTS1, EIF4G1, PPM1D, IFNL2, TEAD1, PFN1, MESD, ZNF286B, YPEL5, SPANXA2, ATP5MC2, PDCL2, PIGY, CMTR1, MAPRE1, SRP72, RAB40A, KRT81, NCKAP1, PNMA6A, DHPS, ATP5PF, MAGEA6, SPATA31A3,
MMS19, FANCD2, KRTAP19-3, XRCC2, NT5DC1, LSM14A, TUBE1, CIAO2A, MED24, METAP1, PRP4K, ATXN7L3, DDX3X, ELAVL1, CENPQ, PABPC1L2B, C1D, CRIPTO, TBC1D10C, GNA12, HSCB, ABRAXAS1, DSTN, OSTC, GTF2H4,
H3C8, NPHP3, PPP1CA, ACSL4, NIT2, SLC25A38, WBP1, CDIN1, GFER, GCSAML, TEX28, BDP1, SYNCRIP, VOPP1, BRI3, TRIO, BRD2, PDCD5, PICALM, MRPL10, FANCI, ZFP36L1, TOE1, MYH9, MUC20,
STX5, PPM1G, ANKRD11, RSPH10B2, ZNF574, SOFU1, PRAMEF11, NAIP, ZZZ3, KRTAP10-3, VPS54, PSMG2, MDM2, CTU1, VPS45, PINX1, ELP5, BTBD7, SUPT4H1, RMI1, CDH2, LCE5A, RNF8, MRGBP, NBAS,
DOCK5, TTC4, PFDN4, GTF2H5, DYNLL1, RSPH10B, KRT33A, SKA3, ELP6, PTMS, PFDN5, WBP4, DDA1, BAZ1B, BAP1, ADH5, TIPARP, GAR1, MSTO1, PPP2R2A, PFDN1, LSM12, USP8, ELMO2, SPTLC1,
KDM5C, USP1, ERCC6L2, PRCC, PIK3CB, EXOC2, METTL15, AKTIP, THG1L, NOC4L, ING3, TSEN34, CDC25B, GABPB1, RFPL4A, ARL4A, BTF3, ARFRP1, AK4, MPRIP, KIAA2013, LGALS9C, KRTAP12-4, ZCRB1, COG6,
TUBB4B, TMEM14B, SUMO2, PYURF, EAPP, RPS27L, CFAP20, NDOR1, WDR55, FBLIM1, KRAS, VPS35, LPAR1, TSEN2, KRTAP9-6, DCTN4, DDX55, NOP2, MIX23, PUM3, NDE1, NOLC1, RPN2, UBE2S, CENATAC,
QRSL1, ZNF658, ATMIN, PRAMEF22, TFDP1, NSMCE3, POLR1E, SRPRB, ITGB5, ESCO2, VBP1, TRIM73, GTF3C4, OTUB1, AMY1B, IMPDH1, GTF2IRD2, HUWE1, RTCB, COX20, MORF4L1, ANGPTL5, KMT2A, USP7, NDC1,
CENPU, EXOC5, CENPS-CORT, ITGAV, VCX2, CDK2, ZNF141, BTF3L4, KRABD4, PPP2CA, LAGE3, LIG1, TSLIG3B, ARPC2, SSX1, MATR3, UBE2N, FXN, MZT2A, SRF, IQCB1, SHOC2, KLF16, NOL11, VCX,
TMEM50B, OGA, HEPN1, TSLIG2, ATP5PO, SUMO1, DCLRE1B, SCGB1C1, KPNA4, ATAD1, OLA1, BTAF1, PDCL, RAB6C, TAGLN2, KRTAP10-4, MAD2L1BP, DPAGT1, JMJD6, EXOSC1, NAA25, AKAP3, ZNF285, INTS12, CITED2,
ETS1, F8A3, ETFRF1, GTF2IRD2B, MORF4L2, DDX51, ZNHIT3, PSMC5, SMS, RAET1G, XRCC3, MBTPS1, COX6B1, CTAG1B, MT1HL1, RAB28, NOP9, WDR74, RPP25L, CENPF, CLEC18C, IGLON5, PIGC, LYRM2, NBPF4,
UQCRH, PTMA, ATF5, PARL, AIRIM, UBE2Z, MRPL45, WDR73, SPRR1B, NDUFAF1, MOCS3, FTSJ3, RAD51D, GTF2H3, KRTAP10-10, METAP2, POTEF, C19orf53, DYNC1LI2, GPX4, ACTR8, TMSB15A, COIL, MTRF1L, PNKP,
MDM4, SIGLEC11, NSMCE2, SART1, TMEM258, COMMD3, SUCLA2, APEX2, SEPSECS, ACTR3, BMPR1A, SLC25A53, MRPL41, KLRC2, FERMT2, TRIP13, DEFB114, MCMBP, AGAP7P, COG3, RGPD2, IFNA1, PLK2, CEP192, RASA4B,
UBA6, MAP1LC3B, STRADB, INS, CDK4, PDS5A, PDCL3

Set: hTERT-RPE1
